# histone ubiquitination (GO:0016574)

Organism: Saccharomyces cerevisiae
Source: YeastEnrichr library GO Biological Process 2018
Set type: genes annotated to a Gene Ontology biological process

Genes (9):
SNT2, UBX3, RAD6, HEL1, HEL2, BRE1, LGE1, PEP5, ASF1
